Organism: Homo sapiens
Source: miEAA, GO Annotations indirect mature

microRNAs (848):
hsa-miR-3652, hsa-miR-6858-5p, hsa-miR-548m, hsa-miR-24-3p, hsa-miR-4271, hsa-miR-3145-3p, hsa-miR-548ay-3p, hsa-miR-195-5p, hsa-miR-3156-3p, hsa-miR-5011-3p, hsa-miR-4800-5p, hsa-miR-3664-5p, hsa-miR-4704-5p, hsa-miR-199b-5p, hsa-miR-1238-3p, hsa-miR-92b-5p, hsa-miR-4255, hsa-miR-4252, hsa-miR-381-5p, hsa-miR-185-5p, hsa-miR-455-5p, hsa-miR-3978, hsa-miR-4520-3p, hsa-miR-8076, hsa-miR-203b-3p,
hsa-miR-6888-3p, hsa-miR-4731-5p, hsa-miR-4771, hsa-miR-4475, hsa-miR-520h, hsa-miR-3155b, hsa-miR-1234-3p, hsa-miR-302c-3p, hsa-miR-5693, hsa-miR-4742-3p, hsa-miR-548c-3p, hsa-miR-181b-5p, hsa-miR-6891-5p, hsa-miR-6786-3p, hsa-miR-212-3p, hsa-miR-1224-3p, hsa-miR-6787-5p, hsa-miR-548as-3p, hsa-miR-33a-5p, hsa-miR-106b-5p, hsa-miR-188-3p, hsa-miR-1539, hsa-miR-4644, hsa-miR-3161, hsa-miR-548ba,
hsa-miR-6516-5p, hsa-miR-4313, hsa-miR-6773-5p, hsa-miR-5193, hsa-miR-215-5p, hsa-miR-6808-5p, hsa-miR-4726-3p, hsa-miR-24-1-5p, hsa-miR-330-3p, hsa-miR-877-3p, hsa-miR-509-3-5p, hsa-miR-4797-5p, hsa-miR-8066, hsa-miR-3619-3p, hsa-miR-363-3p, hsa-miR-129-5p, hsa-miR-545-5p, hsa-miR-6856-3p, hsa-miR-181d-5p, hsa-miR-4763-3p, hsa-miR-5583-3p, hsa-miR-6839-3p, hsa-miR-6893-5p, hsa-miR-670-3p, hsa-miR-1269a,
hsa-miR-320a-3p, hsa-miR-1825, hsa-miR-499b-5p, hsa-miR-488-5p, hsa-miR-6744-3p, hsa-miR-19a-3p, hsa-miR-3180-3p, hsa-miR-513a-5p, hsa-miR-4659a-3p, hsa-miR-4424, hsa-miR-219b-3p, hsa-miR-5585-3p, hsa-miR-6124, hsa-miR-30b-5p, hsa-miR-152-3p, hsa-miR-4433a-3p, hsa-miR-4775, hsa-miR-6881-3p, hsa-miR-3153, hsa-miR-139-3p, hsa-miR-1267, hsa-miR-106a-3p, hsa-miR-548s, hsa-miR-363-5p, hsa-miR-421,
hsa-miR-6079, hsa-miR-93-5p, hsa-miR-5186, hsa-miR-31-3p, hsa-miR-6774-5p, hsa-miR-205-3p, hsa-miR-4638-3p, hsa-miR-186-5p, hsa-miR-5195-5p, hsa-miR-6835-3p, hsa-miR-6825-5p, hsa-miR-3166, hsa-miR-5680, hsa-miR-6890-3p, hsa-miR-499a-3p, hsa-miR-1909-3p, hsa-miR-3187-3p, hsa-miR-124-5p, hsa-miR-296-3p, hsa-miR-500a-5p, hsa-miR-3674, hsa-miR-3611, hsa-miR-8057, hsa-miR-5196-5p, hsa-miR-342-3p,
hsa-miR-626, hsa-miR-148a-3p, hsa-miR-562, hsa-miR-519d-3p, hsa-miR-6747-3p, hsa-miR-6878-3p, hsa-miR-3136-3p, hsa-miR-4747-5p, hsa-miR-6846-3p, hsa-miR-6836-3p, hsa-miR-4695-5p, hsa-miR-922, hsa-miR-607, hsa-miR-301a-3p, hsa-miR-126-3p, hsa-miR-484, hsa-miR-132-5p, hsa-miR-7114-5p, hsa-miR-3150b-3p, hsa-miR-4690-5p, hsa-miR-6889-5p, hsa-miR-520c-3p, hsa-miR-30d-5p, hsa-miR-6756-5p, hsa-miR-570-5p,
hsa-miR-765, hsa-miR-4717-5p, hsa-miR-382-5p, hsa-miR-199a-5p, hsa-miR-3679-3p, hsa-miR-769-5p, hsa-miR-4796-3p, hsa-miR-3130-3p, hsa-miR-6758-3p, hsa-miR-6783-5p, hsa-miR-423-5p, hsa-miR-4283, hsa-miR-4492, hsa-miR-1976, hsa-miR-764, hsa-miR-374a-5p, hsa-miR-454-3p, hsa-miR-1343-3p, hsa-miR-6760-5p, hsa-miR-590-3p, hsa-miR-192-5p, hsa-miR-6745, hsa-miR-665, hsa-miR-521, hsa-miR-6855-5p,
hsa-miR-29b-2-5p, hsa-miR-4438, hsa-miR-6821-3p, hsa-miR-1249-5p, hsa-miR-4802-3p, hsa-miR-6813-5p, hsa-miR-9500, hsa-miR-4418, hsa-miR-1226-3p, hsa-miR-1226-5p, hsa-miR-3689b-3p, hsa-miR-4429, hsa-miR-6729-3p, hsa-miR-96-5p, hsa-miR-708-5p, hsa-miR-6860, hsa-miR-4279, hsa-miR-6788-5p, hsa-miR-5189-5p, hsa-miR-513b-5p, hsa-miR-338-3p, hsa-miR-320c, hsa-miR-6811-3p, hsa-miR-873-5p, hsa-miR-125b-5p,
hsa-miR-4701-5p, hsa-miR-4317, hsa-miR-616-5p, hsa-miR-7107-5p, hsa-miR-663a, hsa-miR-6852-3p, hsa-miR-149-3p, hsa-miR-128-3p, hsa-miR-4756-3p, hsa-miR-6875-5p, hsa-miR-8059, hsa-miR-4689, hsa-miR-8052, hsa-miR-3919, hsa-miR-6504-3p, hsa-miR-5001-5p, hsa-miR-183-5p, hsa-miR-3196, hsa-miR-548t-3p, hsa-miR-6816-5p, hsa-miR-1288-3p, hsa-miR-6736-3p, hsa-miR-4725-3p, hsa-miR-5692c, hsa-miR-4740-5p,
hsa-miR-335-3p, hsa-miR-125a-3p, hsa-miR-6509-3p, hsa-miR-223-3p, hsa-miR-4656, hsa-miR-548ai, hsa-miR-6804-5p, hsa-miR-6506-5p, hsa-miR-6741-3p, hsa-miR-5692b, hsa-miR-1207-5p, hsa-miR-6722-3p, hsa-miR-1206, hsa-miR-125a-5p, hsa-miR-548at-5p, hsa-miR-151a-3p, hsa-miR-6777-5p, hsa-miR-520g-3p, hsa-miR-105-5p, hsa-miR-8485, hsa-miR-30c-1-3p, hsa-miR-204-5p, hsa-miR-155-5p, hsa-miR-124-3p, hsa-miR-7849-3p,
hsa-miR-4700-3p, hsa-miR-4697-3p, hsa-miR-3677-5p, hsa-miR-335-5p, hsa-miR-3147, hsa-miR-548e-5p, hsa-miR-5010-3p, hsa-miR-101-3p, hsa-miR-188-5p, hsa-miR-92b-3p, hsa-miR-29a-5p, hsa-miR-23b-5p, hsa-miR-450b-5p, hsa-miR-3192-3p, hsa-miR-5006-3p, hsa-miR-514b-3p, hsa-miR-651-3p, hsa-miR-1284, hsa-miR-130a-3p, hsa-miR-215-3p, hsa-miR-6829-3p, hsa-miR-6729-5p, hsa-miR-6879-3p, hsa-miR-634, hsa-miR-5584-5p,
hsa-miR-3158-5p, hsa-miR-3619-5p, hsa-miR-8081, hsa-miR-4257, hsa-miR-3680-3p, hsa-miR-6086, hsa-miR-6724-5p, hsa-miR-3688-3p, hsa-miR-130b-3p, hsa-miR-544a, hsa-miR-192-3p, hsa-miR-21-5p, hsa-miR-4789-3p, hsa-miR-5001-3p, hsa-miR-767-5p, hsa-miR-489-3p, hsa-miR-4270, hsa-miR-6783-3p, hsa-miR-647, hsa-miR-1255a, hsa-miR-4650-5p, hsa-miR-4287, hsa-miR-6790-3p, hsa-miR-640, hsa-miR-7111-5p,
hsa-miR-4719, hsa-miR-3944-5p, hsa-miR-27a-3p, hsa-miR-4694-3p, hsa-miR-6507-5p, hsa-miR-367-5p, hsa-miR-371b-5p, hsa-miR-4695-3p, hsa-miR-374b-5p, hsa-miR-5008-5p, hsa-miR-4471, hsa-miR-485-5p, hsa-miR-3176, hsa-miR-150-5p, hsa-miR-302e, hsa-miR-3675-3p, hsa-miR-6883-5p, hsa-miR-4741, hsa-miR-7974, hsa-miR-506-5p, hsa-miR-5590-3p, hsa-miR-4642, hsa-miR-219a-1-3p, hsa-miR-942-3p, hsa-miR-520b-3p,
hsa-miR-1911-5p, hsa-miR-568, hsa-miR-7106-5p, hsa-miR-4733-3p, hsa-miR-372-5p, hsa-miR-137-3p, hsa-miR-1255b-5p, hsa-miR-4284, hsa-miR-1908-5p, hsa-miR-605-5p, hsa-miR-6720-3p, hsa-miR-296-5p, hsa-miR-30c-2-3p, hsa-miR-4649-3p, hsa-miR-4716-5p, hsa-miR-329-5p, hsa-miR-3117-3p, hsa-miR-6866-3p, hsa-miR-7160-5p, hsa-miR-4666b, hsa-miR-32-5p, hsa-miR-196b-5p, hsa-miR-6787-3p, hsa-miR-8064, hsa-miR-892c-5p,
hsa-miR-6133, hsa-miR-452-3p, hsa-miR-6875-3p, hsa-miR-3934-3p, hsa-miR-3929, hsa-miR-658, hsa-miR-570-3p, hsa-miR-4258, hsa-miR-520a-3p, hsa-miR-7151-3p, hsa-miR-651-5p, hsa-miR-541-3p, hsa-miR-4264, hsa-miR-3133, hsa-miR-4436b-5p, hsa-miR-604, hsa-miR-526b-3p, hsa-miR-548aa, hsa-miR-27b-5p, hsa-miR-3529-5p, hsa-miR-6845-3p, hsa-miR-365b-5p, hsa-miR-320b, hsa-miR-3139, hsa-miR-6780a-3p,
hsa-miR-762, hsa-miR-6817-5p, hsa-miR-7515, hsa-miR-4716-3p, hsa-miR-211-5p, hsa-miR-214-5p, hsa-miR-329-3p, hsa-miR-372-3p, hsa-miR-657, hsa-miR-4697-5p, hsa-miR-4749-5p, hsa-miR-3913-5p, hsa-miR-5582-5p, hsa-miR-6771-5p, hsa-miR-365a-3p, hsa-miR-4488, hsa-miR-6130, hsa-miR-3934-5p, hsa-miR-1269b, hsa-miR-4706, hsa-miR-6799-5p, hsa-miR-6890-5p, hsa-miR-4769-3p, hsa-miR-2113, hsa-miR-4781-5p,
hsa-miR-6780b-5p, hsa-miR-943, hsa-miR-1205, hsa-miR-4481, hsa-miR-4762-3p, hsa-miR-6820-5p, hsa-miR-4663, hsa-miR-510-5p, hsa-miR-218-5p, hsa-miR-302d-3p, hsa-miR-6832-5p, hsa-miR-4675, hsa-miR-548at-3p, hsa-miR-7702, hsa-miR-5195-3p, hsa-miR-571, hsa-miR-548ag, hsa-miR-940, hsa-miR-379-5p, hsa-miR-4303, hsa-miR-433-3p, hsa-miR-3182, hsa-miR-578, hsa-miR-184, hsa-miR-1237-5p,
hsa-miR-6773-3p, hsa-miR-4685-3p, hsa-miR-4436a, hsa-miR-15a-5p, hsa-miR-3124-3p, hsa-miR-4507, hsa-miR-3654, hsa-miR-6829-5p, hsa-miR-448, hsa-miR-504-3p, hsa-miR-557, hsa-miR-30c-5p, hsa-miR-373-5p, hsa-miR-1238-5p, hsa-miR-4259, hsa-miR-6880-5p, hsa-miR-7111-3p, hsa-miR-3179, hsa-miR-3941, hsa-miR-122-5p, hsa-miR-4451, hsa-miR-6832-3p, hsa-miR-4267, hsa-miR-4510, hsa-miR-3155a,
hsa-miR-6739-5p, hsa-miR-15b-5p, hsa-miR-3199, hsa-miR-4285, hsa-miR-1250-3p, hsa-miR-5007-3p, hsa-miR-635, hsa-miR-3118, hsa-miR-6749-3p, hsa-miR-4251, hsa-miR-4757-5p, hsa-miR-3135a, hsa-miR-4441, hsa-miR-4423-5p, hsa-miR-1827, hsa-miR-564, hsa-miR-6823-5p, hsa-miR-6727-3p, hsa-miR-4454, hsa-miR-7851-3p, hsa-miR-3135b, hsa-miR-92a-3p, hsa-miR-7155-3p, hsa-miR-3187-5p, hsa-miR-575,
hsa-miR-4778-3p, hsa-miR-377-5p, hsa-miR-624-3p, hsa-miR-589-3p, hsa-miR-6834-5p, hsa-miR-301b-3p, hsa-miR-4306, hsa-miR-3911, hsa-miR-3122, hsa-miR-145-5p, hsa-miR-4474-5p, hsa-miR-612, hsa-miR-1296-3p, hsa-miR-20a-5p, hsa-miR-3189-3p, hsa-miR-4428, hsa-let-7b-5p, hsa-miR-30a-3p, hsa-miR-6884-5p, hsa-miR-4723-5p, hsa-miR-4691-5p, hsa-miR-6877-5p, hsa-miR-654-5p, hsa-miR-3202, hsa-miR-214-3p,
hsa-miR-6728-5p, hsa-miR-550b-2-5p, hsa-miR-365b-3p, hsa-miR-181a-2-3p, hsa-miR-6755-3p, hsa-miR-140-3p, hsa-miR-4474-3p, hsa-miR-6134, hsa-miR-6807-5p, hsa-miR-1587, hsa-miR-142-5p, hsa-miR-1307-3p, hsa-miR-6767-3p, hsa-miR-4498, hsa-miR-16-5p, hsa-miR-2276-3p, hsa-miR-498-5p, hsa-miR-4646-3p, hsa-miR-3173-3p, hsa-miR-574-5p, hsa-miR-6779-5p, hsa-miR-1277-5p, hsa-miR-4786-5p, hsa-miR-6796-3p, hsa-miR-625-5p,
hsa-miR-1245b-3p, hsa-miR-3661, hsa-miR-144-3p, hsa-miR-4699-3p, hsa-miR-3937, hsa-miR-4499, hsa-miR-650, hsa-miR-588, hsa-miR-761, hsa-miR-3138, hsa-miR-5197-3p, hsa-miR-3120-3p, hsa-miR-6821-5p, hsa-miR-3689a-3p, hsa-miR-4758-5p, hsa-miR-3926, hsa-miR-6840-3p, hsa-miR-6792-3p, hsa-miR-4302, hsa-miR-4450, hsa-miR-7977, hsa-miR-132-3p, hsa-miR-891a-3p, hsa-miR-6722-5p, hsa-miR-328-3p,
hsa-let-7e-5p, hsa-miR-6721-5p, hsa-miR-331-3p, hsa-miR-4691-3p, hsa-miR-1227-5p, hsa-miR-6766-5p, hsa-miR-34a-5p, hsa-miR-4682, hsa-miR-4649-5p, hsa-miR-8063, hsa-miR-4776-5p, hsa-miR-153-5p, hsa-miR-520e-3p, hsa-miR-548ap-3p, hsa-miR-375-3p, hsa-miR-6501-5p, hsa-miR-4755-3p, hsa-miR-3192-5p, hsa-miR-4733-5p, hsa-miR-652-3p, hsa-miR-6499-3p, hsa-miR-23a-5p, hsa-miR-6720-5p, hsa-miR-552-3p, hsa-miR-378a-5p,
hsa-miR-4668-5p, hsa-miR-603, hsa-miR-7110-3p, hsa-miR-4727-5p, hsa-miR-27b-3p, hsa-miR-4786-3p, hsa-miR-509-5p, hsa-miR-9-3p, hsa-miR-582-5p, hsa-miR-6734-5p, hsa-miR-492, hsa-miR-18a-5p, hsa-miR-6785-5p, hsa-miR-4676-5p, hsa-miR-615-3p, hsa-miR-1285-3p, hsa-miR-6733-5p, hsa-miR-185-3p, hsa-miR-6761-5p, hsa-miR-491-5p, hsa-miR-1264, hsa-miR-9-5p, hsa-miR-6868-3p, hsa-miR-3909, hsa-miR-371a-5p,
hsa-miR-2681-3p, hsa-miR-4443, hsa-miR-6814-5p, hsa-miR-4489, hsa-miR-28-5p, hsa-miR-23a-3p, hsa-miR-551b-5p, hsa-miR-6731-5p, hsa-miR-6851-5p, hsa-miR-2115-5p, hsa-miR-369-3p, hsa-miR-3065-3p, hsa-miR-4329, hsa-miR-6849-3p, hsa-miR-3190-5p, hsa-miR-340-5p, hsa-miR-4715-3p, hsa-miR-5704, hsa-miR-3922-3p, hsa-miR-6513-5p, hsa-miR-373-3p, hsa-miR-125b-2-3p, hsa-miR-224-5p, hsa-miR-4530, hsa-miR-24-2-5p,
hsa-miR-3920, hsa-miR-7-5p, hsa-miR-6872-3p, hsa-miR-18a-3p, hsa-miR-1293, hsa-miR-1273h-5p, hsa-miR-4731-3p, hsa-miR-3913-3p, hsa-miR-4446-5p, hsa-miR-4476, hsa-miR-1228-3p, hsa-miR-4515, hsa-miR-5589-3p, hsa-miR-2116-3p, hsa-miR-6762-3p, hsa-miR-500b-3p, hsa-miR-193b-3p, hsa-miR-4784, hsa-miR-4538, hsa-miR-3681-3p, hsa-miR-4659b-3p, hsa-miR-143-5p, hsa-miR-6755-5p, hsa-miR-4768-3p, hsa-miR-3170,
hsa-miR-5192, hsa-miR-6072, hsa-miR-383-3p, hsa-miR-3664-3p, hsa-miR-6891-3p, hsa-miR-1304-3p, hsa-miR-3940-5p, hsa-miR-5700, hsa-miR-4728-5p, hsa-miR-15a-3p, hsa-miR-362-3p, hsa-miR-3612, hsa-miR-3159, hsa-miR-6791-5p, hsa-miR-6780a-5p, hsa-miR-4743-3p, hsa-miR-514a-3p, hsa-miR-660-3p, hsa-miR-4684-3p, hsa-miR-5698, hsa-miR-4650-3p, hsa-miR-4643, hsa-miR-4531, hsa-miR-7852-3p, hsa-miR-3140-3p,
hsa-miR-193b-5p, hsa-miR-4722-5p, hsa-miR-3912-5p, hsa-miR-1228-5p, hsa-miR-3074-5p, hsa-miR-4430, hsa-miR-513b-3p, hsa-miR-1295b-3p, hsa-miR-4779, hsa-miR-4722-3p, hsa-miR-2355-3p, hsa-miR-542-3p, hsa-miR-6757-5p, hsa-miR-6847-3p, hsa-miR-6853-3p, hsa-miR-3689c, hsa-miR-6738-3p, hsa-miR-3148, hsa-miR-6074, hsa-miR-3620-5p, hsa-miR-6165, hsa-miR-3659, hsa-miR-4457, hsa-miR-6857-5p, hsa-miR-6770-5p,
hsa-miR-33b-5p, hsa-miR-1253, hsa-miR-4295, hsa-miR-1247-3p, hsa-miR-98-5p, hsa-miR-6790-5p, hsa-miR-22-3p, hsa-miR-181c-5p, hsa-miR-586, hsa-miR-191-5p, hsa-miR-6127, hsa-miR-4537, hsa-miR-4517, hsa-miR-4453, hsa-miR-1295a, hsa-miR-7847-3p, hsa-miR-3668, hsa-miR-302a-3p, hsa-miR-3149, hsa-miR-6797-5p, hsa-miR-493-3p, hsa-miR-606, hsa-miR-6870-5p, hsa-miR-4717-3p, hsa-miR-939-3p,
hsa-miR-4483, hsa-miR-20b-5p, hsa-miR-23b-3p, hsa-miR-320d, hsa-miR-4292, hsa-miR-619-5p, hsa-miR-365a-5p, hsa-miR-520d-3p, hsa-miR-8085, hsa-miR-148b-3p, hsa-miR-6746-5p, hsa-miR-19b-3p, hsa-miR-3622b-5p, hsa-miR-4516, hsa-miR-6129, hsa-miR-134-5p, hsa-miR-410-3p, hsa-miR-887-5p, hsa-miR-8086, hsa-miR-455-3p, hsa-miR-4797-3p, hsa-miR-3180, hsa-miR-181a-5p, hsa-miR-4652-3p, hsa-miR-302f,
hsa-miR-6085, hsa-miR-7160-3p, hsa-miR-6781-5p, hsa-miR-532-3p, hsa-miR-519d-5p, hsa-miR-6514-3p, hsa-miR-4435, hsa-miR-30e-5p, hsa-miR-106a-5p, hsa-miR-3666, hsa-miR-1972, hsa-miR-4711-5p, hsa-miR-7853-5p, hsa-miR-6854-5p, hsa-miR-17-5p, hsa-miR-4434, hsa-miR-6852-5p, hsa-miR-6754-5p, hsa-miR-2467-3p, hsa-miR-4734, hsa-miR-5091, hsa-miR-136-5p, hsa-miR-4772-3p, hsa-miR-205-5p, hsa-miR-6794-5p,
hsa-miR-671-5p, hsa-miR-889-3p, hsa-miR-4658, hsa-miR-3916, hsa-miR-4485-5p, hsa-miR-4745-5p, hsa-miR-1227-3p, hsa-miR-145-3p, hsa-miR-30a-5p, hsa-miR-6882-3p, hsa-miR-302b-3p, hsa-miR-30b-3p, hsa-miR-6746-3p, hsa-miR-216a-3p, hsa-miR-5187-5p, hsa-miR-5703, hsa-miR-631, hsa-miR-5000-3p, hsa-miR-193a-3p, hsa-miR-6857-3p, hsa-miR-4704-3p, hsa-miR-6778-3p, hsa-miR-1251-3p, hsa-miR-6876-5p, hsa-miR-449b-3p,
hsa-miR-623, hsa-miR-6515-5p, hsa-miR-219b-5p, hsa-miR-1260a, hsa-miR-5701, hsa-miR-4478, hsa-miR-4638-5p, hsa-miR-3154, hsa-miR-744-3p, hsa-miR-512-5p, hsa-miR-5690, hsa-miR-450a-1-3p, hsa-miR-1260b, hsa-miR-6828-5p, hsa-miR-3671, hsa-miR-5197-5p, hsa-miR-1273h-3p, hsa-miR-6742-3p, hsa-miR-3126-5p, hsa-miR-4661-3p, hsa-miR-194-3p, hsa-miR-4801, hsa-miR-6512-3p, hsa-miR-6791-3p, hsa-miR-3678-3p,
hsa-miR-599, hsa-miR-6739-3p, hsa-miR-501-5p, hsa-miR-4755-5p, hsa-miR-1281, hsa-miR-186-3p, hsa-miR-507, hsa-miR-377-3p, hsa-miR-6853-5p, hsa-miR-6748-5p, hsa-miR-4260, hsa-miR-3665, hsa-miR-1292-5p, hsa-miR-4709-5p, hsa-miR-26a-5p, hsa-miR-4789-5p, hsa-miR-26b-5p, hsa-miR-598-3p, hsa-miR-3194-5p, hsa-miR-5697, hsa-miR-324-3p, hsa-miR-3689d, hsa-miR-4639-5p

microRNA set: amino acid transmembrane transporter activity (GO:0015171)
